Relations of Homo sapiens PRKCG in MSigDB transcription factor motif sets, through Pathway Commons

PRKCG has its expression controlled by ARNT; CEBPA; CEBPB; JUN; MAX; MAZ; MYC; MYCN; MYOD1; NR1H3; NR3C1; OR5I1; PAX4; REPIN1; RFX1; SP1; SP3; SPZ1; TCF3; TFAP4.